DNA N-glycosylase activity
Drosophila melanogaster, Gene Ontology annotations

Catalysis of the removal of damaged bases by cleaving the N-C1' glycosidic bond between the target damaged DNA base and the deoxyribose sugar. The reaction releases a free base and leaves an apurinic/apyrimidinic (AP) site.

Identifier: GO:0019104
Synonyms: DNA glycosylase activity
Parent terms: is a hydrolase activity, hydrolyzing N-glycosyl compounds; is a catalytic activity, acting on DNA
Child terms with annotated genes: mismatch base pair DNA N-glycosylase activity (1); oxidized base lesion DNA N-glycosylase activity (3); deaminated base DNA N-glycosylase activity (2)
Aspect: molecular function
Evidence codes: IDA direct assay; IEA electronic annotation

Genes annotated directly (4):
- Smug (Single-strand-selective monofunctional uracil-DNA glycosylase): enables, IEA
- Tdg (Thymine DNA glycosylase): enables, IEA
- Nthl1 (Nth-like DNA glycosylase 1): enables, IEA
- Ogg1 (8-oxoguanine DNA glycosylase): enables, IDA PMID:24516391; IEA

Further genes annotated to more specific terms (1):
- RpS3 (Ribosomal protein S3)
